# AFD(WBbt:0005662)

Organism: Caenorhabditis elegans
Source: WormEnrichr library Anatomic Associations WormBase 2018
Set type: genes associated with an anatomical structure

Genes (55):
- ceh-14 (LIM/homeobox protein ceh-14)
- dbl-1 (Protein dbl-1)
- oig-8 (Ig-like domain-containing protein)
- dac-1 (Dachshund homolog dac-1)
- ttx-7 (Inositol monophosphatase ttx-7)
- gcy-23 (Receptor-type guanylate cyclase gcy-23)
- nhr-36 (Nuclear hormone receptor E75)
- plc-1 (1-phosphatidylinositol 4,5-bisphosphate phosphodiesterase epsilon-1;Phosphoinositide phospholipase C)
- ncs-1 (Neuronal calcium sensor 1)
- srtx-1 (G-protein coupled receptors family 1 profile domain-containing protein)
- mapk-15 (Mitogen-activated protein kinase 15)
- gcy-18 (Receptor-type guanylate cyclase gcy-18)
- tbb-4 (Tubulin beta-4 chain)
- dkf-2 (Serine/threonine-protein kinase dkf-2)
- nphp-1 (Nephrocystin-1-like protein)
- cng-3 (Cyclic nucleotide-binding domain-containing protein)
- ugt-50 (Putative UDP-glucuronosyltransferase ugt-50;UDP-glucuronosyltransferase;glucuronosyltransferase)
- dyf-11 (TRAF3-interacting protein 1)
- daf-25 (Dauer abnormal formation protein 25)
- bra-1 (MYND-type domain-containing protein)
- crh-1 (CREB homolog crh-1)
- gpc-1 (Guanine nucleotide-binding protein subunit gamma)
- nlp-7 (Neuropeptide-like protein 7)
- eat-4 (Major facilitator superfamily (MFS) profile domain-containing protein;putative vesicular glutamate transporter eat-4)
- msi-1 (RNA-binding protein Musashi homolog 1)
- pde-1 (Phosphodiesterase;putative 3',5'-cyclic phosphodiesterase pde-1)
- nhr-38 (Nuclear receptor domain-containing protein)
- pkc-2 (Protein kinase C;Protein kinase C-like 2)
- lin-4 (ncRNA)
- inx-19 (Innexin-19)
- tba-9 (Tubulin alpha chain)
- ntc-1 (Nematocin)
- pkc-1 (Protein kinase C;Protein kinase C-like 1B)
- srab-4 (Serpentine Receptor, class AB (Class A-like))
- gcy-8 (Receptor-type guanylate cyclase gcy-8)
- tax-6 (Serine/threonine-protein phosphatase 2B catalytic subunit)
- dpy-14 (Nematode cuticle collagen N-terminal domain-containing protein)
- Y55D5A.1 (Mediator complex subunit 8)
- flp-6 (QQDSEVEREMM)
- mir-791 (miscRNA)
- shn-1 (Protein shank)
- zig-5 (Zwei Ig domain protein zig-5)
- pnc-1 (nicotinamidase)
- pde-5 (putative 3',5'-cyclic phosphodiesterase pde-5)
- cank-26 (Cilia- and flagella-associated protein 157)
- ttx-1 (Homeobox protein ttx-1)
- egl-2 (Potassium voltage-gated channel protein eag)
- spin-3 (Major facilitator superfamily (MFS) profile domain-containing protein)
- kin-29 (Serine/threonine-protein kinase kin-29)
- tax-2 (Cyclic nucleotide-binding domain-containing protein)
- aho-3 (Alpha/beta hydrolase domain-containing protein aho-3)
- pde-2 (putative 3',5'-cyclic phosphodiesterase pde-2)
- gcy-29 (Receptor-type guanylate cyclase gcy-29)
- dgk-3 (putative diacylglycerol kinase 3)
- nlp-21 (Neuropeptide-Like Protein)
